Organism: Homo sapiens
Source: miEAA, GO Annotations indirect mature

microRNAs (320):
hsa-miR-519d-5p, hsa-miR-183-5p, hsa-miR-6733-5p, hsa-miR-6836-3p, hsa-miR-6747-3p, hsa-miR-33b-3p, hsa-miR-6797-5p, hsa-miR-7847-3p, hsa-miR-548aj-5p, hsa-miR-4437, hsa-miR-4740-3p, hsa-miR-3074-5p, hsa-miR-30a-3p, hsa-let-7a-5p, hsa-miR-764, hsa-miR-3652, hsa-miR-4276, hsa-miR-891a-3p, hsa-miR-508-5p, hsa-miR-6783-3p, hsa-miR-766-3p, hsa-miR-1914-3p, hsa-miR-512-3p, hsa-miR-4749-5p, hsa-miR-662,
hsa-miR-198, hsa-miR-1343-3p, hsa-let-7b-5p, hsa-miR-648, hsa-miR-3918, hsa-miR-376c-5p, hsa-miR-6741-3p, hsa-miR-660-3p, hsa-miR-4302, hsa-miR-1258, hsa-miR-1304-3p, hsa-miR-1-3p, hsa-miR-215-5p, hsa-miR-3609, hsa-miR-6511a-5p, hsa-miR-6720-5p, hsa-miR-558, hsa-miR-520g-3p, hsa-miR-544b, hsa-miR-25-5p, hsa-miR-143-3p, hsa-miR-30a-5p, hsa-miR-519a-3p, hsa-miR-3612, hsa-miR-4637,
hsa-miR-23a-5p, hsa-miR-5194, hsa-miR-486-5p, hsa-miR-4722-3p, hsa-miR-302a-3p, hsa-miR-93-5p, hsa-miR-877-3p, hsa-miR-148a-3p, hsa-miR-4649-3p, hsa-miR-548aw, hsa-miR-182-5p, hsa-miR-519d-3p, hsa-miR-4739, hsa-miR-6843-3p, hsa-miR-4528, hsa-let-7f-5p, hsa-miR-520b-3p, hsa-miR-1193, hsa-miR-1306-5p, hsa-miR-335-5p, hsa-miR-4796-3p, hsa-miR-20b-5p, hsa-miR-106a-5p, hsa-miR-3127-5p, hsa-miR-484,
hsa-miR-1321, hsa-miR-1976, hsa-miR-6756-5p, hsa-miR-10a-5p, hsa-miR-520d-3p, hsa-miR-1260b, hsa-miR-4257, hsa-miR-3977, hsa-miR-379-3p, hsa-miR-302f, hsa-miR-302b-3p, hsa-miR-103a-3p, hsa-miR-138-5p, hsa-miR-6777-5p, hsa-miR-6512-3p, hsa-miR-4537, hsa-miR-6882-5p, hsa-miR-5001-3p, hsa-miR-376b-5p, hsa-miR-23b-3p, hsa-miR-4324, hsa-miR-650, hsa-miR-509-5p, hsa-miR-6890-3p, hsa-miR-8084,
hsa-miR-491-5p, hsa-miR-1249-5p, hsa-miR-4284, hsa-miR-3616-5p, hsa-miR-378g, hsa-miR-377-5p, hsa-miR-3149, hsa-miR-4478, hsa-miR-192-5p, hsa-miR-6742-3p, hsa-miR-487b-3p, hsa-miR-6790-3p, hsa-miR-6766-5p, hsa-miR-5003-5p, hsa-miR-301a-3p, hsa-miR-6776-5p, hsa-miR-6749-3p, hsa-miR-4768-3p, hsa-miR-30b-5p, hsa-miR-520c-3p, hsa-miR-4430, hsa-let-7e-5p, hsa-miR-124-3p, hsa-miR-5571-5p, hsa-miR-3121-3p,
hsa-miR-6754-5p, hsa-miR-302e, hsa-miR-657, hsa-miR-410-3p, hsa-miR-3065-5p, hsa-miR-106b-5p, hsa-miR-4701-3p, hsa-miR-143-5p, hsa-miR-4450, hsa-miR-1260a, hsa-miR-744-5p, hsa-miR-4756-5p, hsa-miR-3124-3p, hsa-miR-6778-3p, hsa-miR-145-5p, hsa-miR-3145-5p, hsa-miR-6893-5p, hsa-miR-520h, hsa-miR-186-5p, hsa-miR-6771-5p, hsa-miR-5698, hsa-miR-542-3p, hsa-miR-3655, hsa-miR-7152-5p, hsa-miR-4795-5p,
hsa-miR-2467-3p, hsa-miR-297, hsa-miR-1468-3p, hsa-miR-532-3p, hsa-miR-4517, hsa-miR-519e-3p, hsa-miR-4797-5p, hsa-miR-4458, hsa-miR-372-3p, hsa-miR-1913, hsa-miR-6884-5p, hsa-miR-504-3p, hsa-let-7d-5p, hsa-miR-567, hsa-miR-224-5p, hsa-miR-125a-3p, hsa-miR-92a-3p, hsa-miR-1262, hsa-miR-4266, hsa-miR-1910-3p, hsa-miR-3929, hsa-miR-301b-3p, hsa-miR-6746-5p, hsa-miR-520e-3p, hsa-miR-4524b-3p,
hsa-miR-4536-5p, hsa-let-7g-5p, hsa-miR-548x-5p, hsa-miR-302d-3p, hsa-miR-4279, hsa-miR-548g-5p, hsa-miR-515-3p, hsa-miR-1247-3p, hsa-miR-16-5p, hsa-miR-940, hsa-miR-3135b, hsa-miR-6515-5p, hsa-miR-509-3-5p, hsa-miR-485-5p, hsa-miR-6829-3p, hsa-miR-132-3p, hsa-miR-219b-3p, hsa-miR-3614-5p, hsa-miR-9-5p, hsa-miR-7160-5p, hsa-miR-130a-3p, hsa-miR-1200, hsa-miR-1252-3p, hsa-miR-6889-5p, hsa-miR-150-5p,
hsa-miR-23b-5p, hsa-miR-7-2-3p, hsa-miR-573, hsa-miR-548f-5p, hsa-miR-1307-3p, hsa-miR-20a-5p, hsa-miR-3681-5p, hsa-miR-3665, hsa-miR-6738-3p, hsa-miR-766-5p, hsa-miR-27b-3p, hsa-miR-4418, hsa-miR-6727-3p, hsa-miR-6791-3p, hsa-miR-19a-3p, hsa-miR-202-3p, hsa-miR-4706, hsa-miR-19b-3p, hsa-miR-93-3p, hsa-miR-548ah-5p, hsa-miR-4758-3p, hsa-miR-675-5p, hsa-miR-30e-5p, hsa-miR-211-3p, hsa-miR-92a-2-5p,
hsa-miR-30d-5p, hsa-miR-6852-5p, hsa-miR-4674, hsa-miR-6738-5p, hsa-miR-302c-3p, hsa-miR-26b-5p, hsa-miR-7162-3p, hsa-miR-30c-5p, hsa-miR-4466, hsa-miR-4270, hsa-let-7c-5p, hsa-miR-4500, hsa-miR-5680, hsa-miR-1297, hsa-miR-4722-5p, hsa-miR-3133, hsa-miR-3153, hsa-miR-6808-5p, hsa-miR-5011-5p, hsa-miR-378a-5p, hsa-miR-5699-5p, hsa-miR-4638-5p, hsa-miR-6500-3p, hsa-miR-204-5p, hsa-miR-3934-5p,
hsa-miR-6825-5p, hsa-miR-4655-5p, hsa-miR-3529-3p, hsa-miR-552-5p, hsa-miR-26a-5p, hsa-miR-4441, hsa-miR-423-3p, hsa-let-7i-5p, hsa-miR-640, hsa-miR-675-3p, hsa-miR-34b-3p, hsa-miR-1261, hsa-miR-3161, hsa-miR-99a-5p, hsa-miR-1224-3p, hsa-miR-6849-5p, hsa-miR-526b-3p, hsa-miR-186-3p, hsa-miR-205-5p, hsa-miR-4465, hsa-miR-548c-3p, hsa-miR-6736-5p, hsa-miR-1205, hsa-miR-6848-3p, hsa-miR-6516-5p,
hsa-miR-7-1-3p, hsa-miR-519b-3p, hsa-miR-130b-3p, hsa-miR-6499-3p, hsa-miR-3189-5p, hsa-miR-665, hsa-miR-519c-3p, hsa-miR-324-3p, hsa-miR-6086, hsa-miR-6818-3p, hsa-miR-4295, hsa-miR-122-5p, hsa-miR-98-5p, hsa-miR-3163, hsa-miR-6857-5p, hsa-miR-4727-5p, hsa-miR-3666, hsa-miR-103a-2-5p, hsa-miR-6812-3p, hsa-miR-320c, hsa-miR-1206, hsa-miR-17-5p, hsa-miR-6821-3p, hsa-miR-7153-3p, hsa-miR-6739-5p,
hsa-miR-5697, hsa-miR-520a-3p, hsa-miR-454-3p, hsa-miR-3659, hsa-miR-155-5p, hsa-miR-373-3p, hsa-miR-939-3p, hsa-miR-190a-3p, hsa-miR-4772-3p, hsa-miR-455-3p, hsa-miR-6888-5p, hsa-miR-6849-3p, hsa-miR-658, hsa-miR-4495, hsa-miR-1827, hsa-miR-149-5p, hsa-miR-411-3p, hsa-miR-380-3p, hsa-miR-6782-5p, hsa-miR-6733-3p

microRNA set: positive regulation of blood coagulation (GO:0030194)
